GO term: excitatory extracellular ligand-gated monoatomic ion channel activity
Species: Homo sapiens
Database: Gene Ontology annotations
Description: Enables the transmembrane transfer of an ion by a channel that opens when a specific extracellular ligand has been bound by the channel complex or one of its constituent parts, where channel opening contributes to an increase in membrane potential.
Identifier: GO:0005231
Parent terms: is a extracellular ligand-gated monoatomic ion channel activity
Child terms with annotated genes: extracellularly ATP-gated monoatomic cation channel activity (7); extracellularly glutamate-gated ion channel activity (3); extracellularly glycine-gated ion channel activity (4); acetylcholine-gated monoatomic cation-selective channel activity (17)
Aspect: molecular function
Evidence codes: IBA biological aspect of ancestor; ISS sequence or structural similarity

Genes annotated directly (1):
- TRPV1 (transient receptor potential cation channel subfamily V member 1): enables, ISS

Genes annotated directly: enables, IBA (4):
- GLRA1 (glycine receptor alpha 1)
- GLRB (glycine receptor beta)
- GLRA2 (glycine receptor alpha 2)
- GLRA3 (glycine receptor alpha 3)

Further genes annotated to more specific terms (27):
- CHRFAM7A (CHRNA7 (exons 5-10) and FAM7A (exons A-E) fusion)
- CHRNA1 (cholinergic receptor nicotinic alpha 1 subunit)
- CHRNA10 (cholinergic receptor nicotinic alpha 10 subunit)
- CHRNA2 (cholinergic receptor nicotinic alpha 2 subunit)
- CHRNA3 (cholinergic receptor nicotinic alpha 3 subunit)
- CHRNA4 (cholinergic receptor nicotinic alpha 4 subunit)
- CHRNA5 (cholinergic receptor nicotinic alpha 5 subunit)
- CHRNA6 (cholinergic receptor nicotinic alpha 6 subunit)
- CHRNA7 (cholinergic receptor nicotinic alpha 7 subunit)
- CHRNA9 (cholinergic receptor nicotinic alpha 9 subunit)
- CHRNB1 (cholinergic receptor nicotinic beta 1 subunit)
- CHRNB2 (cholinergic receptor nicotinic beta 2 subunit)
- CHRNB3 (cholinergic receptor nicotinic beta 3 subunit)
- CHRNB4 (cholinergic receptor nicotinic beta 4 subunit)
- CHRND (cholinergic receptor nicotinic delta subunit)
- CHRNE (cholinergic receptor nicotinic epsilon subunit)
- CHRNG (cholinergic receptor nicotinic gamma subunit)
- GRIK2 (glutamate ionotropic receptor kainate type subunit 2)
- P2RX1 (purinergic receptor P2X 1)
- P2RX2 (purinergic receptor P2X 2)
- P2RX3 (purinergic receptor P2X 3)
- P2RX4 (purinergic receptor P2X 4)
- P2RX5 (purinergic receptor P2X 5)
- P2RX6 (purinergic receptor P2X 6)
- P2RX7 (purinergic receptor P2X 7)
- SLC17A7 (solute carrier family 17 member 7)
- SLC1A7 (solute carrier family 1 member 7)
